Gene set: Short stature due to primary acid-labile subunit deficiency ORPHA:140941
Species: Homo sapiens
Database: Enrichr library Orphanet Augmented 2021
Set type: genes associated with a disease
Resource: http://www.orphadata.org/

Genes (101):
PGLYRP2, ACBD4, APOC4, APCS, INHBC, C8B, APOH, F13B, ADAMTS13, IGFALS, GPT, PON1, F2, SAA4, SERPINA4, ITIH3, CFHR5, OR10J6P, CYP2D7, CYP2A7, UROC1, FTCD, APOC3, ORM2, FGA,
SERPINA6, SLC17A1, UGT1A4, HPD, MTND4P20, NR0B2, STPG3, UGT2B27P, CYP2C8, SERPINF2, MST1, SERPINA11, SMUG1P1, CDHR2, KLC4, VTN, ABCG8, PRAP1, ITIH2, RTP3, F9, AMBP, CYP2A6, HAO2, LCN12,
SLC22A7, TMPRSS6, PROZ, HGFAC, TTC36, CFHR4, SLC39A5, MBL2, D2HGDH, FCN2, MAMDC4, C8G, SERPINC1, C4A, CFHR2, PPP1R16A, ALB, CCND2P1, CDHR5, AMN, PROC, C3P1, GC, C8A, F7,
CYP2D6, SLC26A1, AFM, UGT2B10, SERPINA7, F11, MST1P2, CPB2, SLC17A2, GNMT, ENTPD8, GCGR, ANGPTL8, APOA5, AKR7A3, GLTPD2, ITIH1, DIO1, SELENOO, HAO1, HPX, ACADS, CRP, SLC25A47, ASPDH,
PRODH2
